Organism: Homo sapiens
Source: Enrichr library Tissue Protein Expression from ProteomicsDB
Set type: proteins with high abundance in a cell line or tissue by mass spectrometry
Resource: https://www.proteomicsdb.org/

Genes (301):
SERGEF, MED31, CNGA1, SPATA12, ZNF610, CBFA2T3, DMRTC2, LRFN5, ZXDC, HS3ST6, LNP1, NR4A3, PHTF2, GABRE, MCCD1, LGALS12, SHD, ARL10, PPP1R36, ZNF274, PGBD2, ASNSD1, TMUB2, IL2RB, CSNK1G2-AS1,
LRRC38, CDX1, OSTM1, ZNF575, C12orf76, SHLD1, FTHL17, GUSBP1, PCDHB6, ST13P5, LINC00299, CD40LG, XPA, CCR4, DPY19L2P1, KCNT1, ISM1, TRIB2, PCDH11Y, ZNF703, MARVELD2, OR5F1, PATL2, MARCHF2, MFSD2B,
OR7D4, MAGEA8, CDKN3, PDX1, IRAK2, CEBPD, SUV39H1, OR10A7, LINC01546, TMEM151A, HRCT1, ZFPM1, IL20RA, DYNLT2B, ZNF567, FBXL16, TRPM1, FAM133A, PITX3, SLC30A3, KCNQ2, RBM24, SOCS6, MOSMO, CCNO,
ELOVL4, NR1I2, ASAH2, LINC00470, GABRA6, BMP2KL, ANKRD36B, TGIF1, LRRC8E, ICOS, SLC46A3, GPR37L1, SLC25A41, S100A5, RAG2, NXF5, TFAP2B, ZIC2, CALN1, TMEM183BP, ESRRG, BCL2L2, ISL1, DHFR2, SCNN1D,
ASIC1, MPL, DSCR8, SBK2, SOX14, MDGA1, TTLL13, TNFRSF1A, XKR7, DCSTAMP, TCEAL7, RNF148, MOSPD1, PCDHA2, DPPA3, HOXC6, MAGEB10, INSL5, OR10J6P, ZIC3, ARRDC4, MCF2L2, DOK6, BDNF, TBL1Y,
PYY, TSPYL2, ST6GALNAC4, ZNF181, SNCB, RBM46, SETD9, USP44, ZFP2, SCN3A, RNASEK, ZNF581, HES4, WFDC1, KLK9, NEUROG2, FAM187A, TRIM41, F2RL3, SLC12A8, HAND2, ACTRT1, HTR3C, RPS6KL1, ULBP3,
MAGEA3, LRATD1, GATA4, ZNF260, IL17C, ZFP42, ZNF300, HMGN2P46, RETREG1, CITED4, SLC45A2, PDE8B, SSTR2, OR10D3, HOXA11, YY2, TRIM63, ZNF136, TMEM218, PRDM9, OCLM, TKTL2, FOXJ2, IHO1, ILDR1,
FBXL4, HOXB13, GIP, SPRR4, PRR23E, SLC25A45, SLC30A10, TMEM106C, ELFN2, SGPP2, DCAF4, SULT1C3, NIPA1, RAPGEF6, PCDHB3, DCLRE1B, SLC22A17, PROKR2, GASK1A, CLLU1-AS1, FOXM1, SHISA4, FAM220BP, ZNF431, KLF6,
S100G, TNF, WFDC5, HTR1A, BHLHE23, SEC14L5, BACE1, TRPM6, DOC2B, PIP5KL1, NLRP5, FMO6P, GADD45A, RNPEPL1, OR52Z1, MINAR1, PAQR4, ZNF73P, TWIST1, OFCC1, SIGLEC9, ANKRD34B, OR52A5, METRNL, CCDC34,
CAPN14, ZNF878, HSPB9, BMP2, KCNG1, OTOP3, OR10C1, OSR2, PRSS12, SLC6A9, TICAM2, FBXO32, CXCL11, BMP5, PTCRA, TMEM179, CENPS, IL5, NPBWR2, GPR20, MFSD6L, FNDC5, GOLGA6L1, IMMP2L, RNF145,
SHLD2, CEACAM16, ZSCAN16, DOK7, PTGIR, NPSR1, CTC1, CDK19, MSLNL, TYRP1, SCP2D1-AS1, NEBL, SAXO2, KBTBD8, SLC22A14, CLEC3A, HOXC4, PLEKHH3, GIPR, ZNF550, MAGEA6, LMX1A, CA7, DKK4, CACNA1E,
ANKFN1, ALPG, USPL1, SLC18A3, BEST1, REG1B, PPARG, ZNF791, C2orf68, LINC01548, OR10J4, DCT, ZNF580, USP41P, COX6A2, LRFN4, PAK5, MALAT1, FANCA, ELOVL2, ST6GAL2, CCDC24, RNF125, CHRNA1, HOXC5,
RWDD3

Set: hES H7
